GO term: tRNA (cytidine(4)/adenine(4)-2'-O-ribose)-methyltransferase activity
Species: Saccharomyces cerevisiae S288C
Database: Gene Ontology annotations
Description: Catalysis of the reaction: cytidine(4) in tRNA + S-adenosyl-L-methionine = 2'-O-methylcytidine(4) in tRNA + S-adenosyl-L-homocysteine + H+. Acts on  cytidine(4) on tRNAPro and tRNAGly(GCC), and on adenosine(4) in tRNAHis.
Identifier: GO:0140386
Parent terms: is a tRNA (adenine) methyltransferase activity; is a tRNA (cytidine) methyltransferase activity
Aspect: molecular function
Evidence codes: EXP inferred from experiment; IEA electronic annotation

Genes annotated directly (1):
- TRM13 (tRNA:m4X modification enzyme): enables, EXP PMID:17242307; IEA
